# autosomal recessive spinocerebellar ataxia 18

Organism: Danio rerio
Source: Alliance of Genome Resources disease annotations
Evidence codes: IEA electronic annotation

An autosomal recessive cerebellar ataxia that is characterized by delayed psychomotor development, severely impaired gait due to cerebellar ataxia, ocular movement abnormalities, and intellectual disability and that has material basis in homozygous mutation in the GRID2 gene on chromosome 4q22.

Associated genes (1):
- grid2 (glutamate ionotropic receptor delta type subunit 2): implicated via orthology, IEA based on GRID2 (Hsa), Grid2 (Mmu)

Identifier: DOID:0080042
Synonyms: SCAR18
Parent terms: is a autosomal recessive cerebellar ataxia
